GO term: meiotic DNA integrity checkpoint signaling
Species: Candida albicans SC5314
Database: Gene Ontology annotations
Description: A signal transduction process that controls cell cycle progression in response to changes in DNA structure by monitoring the integrity of the DNA during meiosis. The DNA integrity checkpoint begins with detection of DNA damage, defects in DNA structure or DNA replication, and ends with signal transduction.
Identifier: GO:0044778
Synonyms: meiotic DNA integrity checkpoint
Parent terms: is a DNA integrity checkpoint signaling; is a meiotic cell cycle checkpoint signaling
Child terms with annotated genes: meiotic G2/MI DNA replication checkpoint signaling (2)
Aspect: biological process
Evidence codes: IBA biological aspect of ancestor

Genes annotated directly (1):
- MEC3 (Mec3p): involved in, IBA

Further genes annotated to more specific terms (2):
- MEC1 (protein kinase)
- RAD53 (serine/threonine/tyrosine protein kinase)
